Organism: Homo sapiens
Source: ChEA3 tissue library, endocrine glands
Content: genes co-expressed with the factor in samples of this tissue

Co-expressed genes (300):
DHCR24, PTPRH, SLC23A2, FOXO4, GRAMD1B, SLC16A9, SCAP, CYP21A2, MAP3K15, PEG3, RDX, ALAS1, CYB5B, SEMA6A, ZNF275, CIMIP2B, C2CD2, SOAT1, PAPSS2, WHRN, ST3GAL4, CYP17A1, NRK, TMEM63C, ZNF117,
STAR, EPB41L1, PRKACA, CYP11A1, LDLR, SH3BP5, CYP11B1, CYP21A1P, SLC26A1, LONP1, HMGCR, ASTN1, FBXL7, HSPB6, GATA6, FDX1, FADS2, ASB4, VAT1L, TCAF1, IDH1, NDRG4, RP11-815D16.1, DUSP16, PNLIP,
ALDH3A2, TGFBR3, FAM222A, HMGCS1, CCDC69, IGF2, HSPD1, AS3MT, ADGRL3, NEFM, MSMO1, FBN2, ALPK3, SH3PXD2B, BBS2, SLC6A2, SERPINA5, AOC3, GNS, SCARB1, CSDC2, ABCD1, PPP2R1A, DMPK, GNRHR,
NSG2, MRAS, FBXO10, EHD3, SIMC1, FDXR, AC009336.19, DPP10, GML, MBL2, TESK1, IDI1, RP11-446H18.1, BTBD3, PLB1, ZNF711, ROBO1, PLBD2, KIF1A, MC2R, CYYR1, FAM163B, SDC3, PHF10, TNXA,
ALKAL2, HOXA5, KCNJ5, PPM1E, SQLE, VTN, DNER, ASB13, SEZ6L, RNF144A, ACACA, NPTX1, ITGA8, CHSY1, PLAGL1, LYVE1, DAAM2, VCAM1, PHOX2A, HEPH, FREM1, RFX6, GASK1B, SYP, SLC47A1,
MYZAP, SULT2A1, PLXNB3, NRCAM, IGSF11, ATRNL1, MYO7A, AKAP7, RGN, PDE8A, CALR4P, CILK1, CDKN1C, MOB4, RP11-537H15.4, MTND1P14, SLC26A2, CYP11B2, NPTX2, ERN1, DBH, PGRMC1, STMN4, INSM1, NADK,
SEC14L1, CPEB4, ADGRA1, KCNK3, TBC1D4, KLF14, RUNDC3B, LSS, CD83, KNDC1, FAM43B, PAK5, DHCR7, PEG10, TSHZ2, FCN2, PHOX2B, POR, ALDH2, ADRA2B, TRIB2, SLC37A2, PTH1R, PIRT, COL15A1,
KCNQ2, MYL9, ITGA1, PRKCA, JAKMIP2, ABCA5, F10, APOE, TSPAN12, BABAM2, CYP51A1, BRCC3P1, NECAB3, PLD1, QPRT, FGG, TMEM179, KCNA4, CIDEB, KLHL13, LSP1, FEV, RBBP7, EPHX1, GSTA1,
SEPTIN6, SNX21, TBX3, DGAT1, HS2ST1, CNTN1, ZNF189, TRUB1, GSTA4, TMEM97, TH, ALLC, TMEM94, TMOD1, HSD17B11, HSPE1-MOB4, CYP2W1, SREBF1, LAMC3, MINPP1, RNFT1P2, SFRP5, PRKAR2B, SEPTIN4, MAPK4,
COL6A4P1, FN3K, HSPA9, MTFR1L, GALC, TM7SF2, TCIRG1, SLC6A5, MED12, PNMT, TRIM24, CALY, ZFHX4, VWA5B2, ANO8, MCFD2, VASH1, USP35, NGB, ATPAF1, GKN1, PLTP, SST, MGARP, XYLT1,
LRRN3, HOXB6, SERPINA12, PEBP1, REG1B, CHRNA3, SLC46A3, PLAAT5, NLK, CBLN4, GPAT4, HS6ST1, MCF2, GK, DDX3Y, KCTD3, SLC1A4, MBNL3, MIMS2, SORCS3, MYBPC3, ANKRD46, HAND1, STAB1, DNAJC6,
DECR1, BCO2, CRHBP, OAF, PTGFRN, OXR1, GPC1, TNXB, LRRC8B, CEL, CALN1, FRMD5, DDB1, CH507-42P11.8, STARD10, RAB31, CTD-2104P17.1, MAGEL2, HSPE1P20, SC5D, IGDCC4, EXTL2, AGTR1, NCKAP5L, DLK1

Transcription factor: NR5A1 (nuclear receptor subfamily 5 group A member 1)
